Organism: Homo sapiens
Source: Enrichr library DepMap WG CRISPR Screens Sanger CellLines 2019
Set type: genes whose CRISPR knockout reduces the fitness of a cancer cell line
Resource: https://depmap.org/

Genes (620):
VPS72 ZNF141 CAND1 VHL CEP135 MAGEA2 ATP5PB PNISR VBP1 NOTCH2NLA ACTB TRMT10C HIKESHI CTC1 INTS5 SLC35C1 TMEM242 NUCB2 DYNLL1 BORA IMPDH2 CTAGE9 SLC5A3 ACIN1 CLASRP
H2AB3 NME1-NME2 SDHD CAD TRIM48 PGBD3 BAP1 SRSF5 PPP2R2A PSME3 NDRG3 ORC5 EMC7 MDM2 MRPL33 MRPS18C COX20 DDX1 NELFA DNMT1 POLR2M MTPAP OIP5 ME2 NSMCE2
SLC39A10 ANP32B TOMM20 POMZP3 DPF2 GFUS NDUFA11 TRMT6 NSMCE3 RSPH9 RNF8 SOD2 RRP36 PPP2R3C COMMD3 PYURF DDX51 TEDC1 FAAP24 SCARF1 H2AC18 CDK12 TRPM7 ANKRD18A RGPD1
TSEN54 MTHFD1 PIK3CA BCS1L EXOC7 PGK1 ARID4B MROH9 PPIL1 TGIF1 CD55 SMS PPP4R3A TERB2 CEP44 NEK1 RFK MRPL48 IL6ST NOC4L CEP295 NDOR1 COXFA4 RTTN ESCO2
CENPQ TPI1 VN1R2 RWDD4 CAP1 DDA1 HSP90B1 CTPS1 NCK1 EEF1G CNOT1 GABPB1 TIPRL IL9R RMND1 PARD6B PIGL SKP2 RNASEK VPS50 YIPF5 LSM10 ZMAT5 PIK3R1 HSCB
EAPP COCH GTF3C5 VRK1 HYDIN TOE1 MRPS2 CRIPTO TCF7L2 COX4I1 RMI1 NPEPPS GOT2 FRG2C ZNF468 RAB11A INTS13 FUT4 USB1 B3GNT2 NAA38 EPN1 EIF2B1 LCE3D STAG2
HNRNPA2B1 MVD DYNC1LI1 UQCC1 MAP1LC3B CCDC86 SLITRK2 MRPS12 DPY19L1 ARFRP1 NHLRC3 HEMK2 LARP7 F8A3 NIT2 HCCS USP7 TFDP1 MRE11 USP8 ZRSR2 TMEM258 BLM ACTR3 ICE2
SLC25A40 EXOC1 SDHB MMGT1 CTBP2 NDC1 WAC ADAT3 ORC3 YARS2 UBA3 KNTC1 SNAP23 TUFM SHQ1 EEF2KMT FAAP20 PLG PTMS MCMBP PPP4R2 SLC4A7 TUT7 TSEN34 MRPL57
KATNB1 ZNF431 E2F3 RARS2 KLF16 SART1 UTP23 AHCY TUBG2 PIK3R4 COX19 SASS6 MRPS17 H2AZ1 ELAVL1 SCG5 DIS3 UPK3BL1 SSX5 GTF3C4 KAT2A SPANXN2 DNM1L H2BC26 UQCC3
TELO2 TAF1D KIF14 GET3 AIRIM FNTB TEDC2 MRGBP CYB5R4 TFAM TKT COIL MAU2 TAAR1 ACTR1A ANAPC15 MRPL39 TAX1BP1 MRPS18A BUD13 RTCB MIX23 ZNHIT6 HAPSTR1 SUCLA2
YEATS4 PPP2CA SARS2 XRCC3 TRIM37 H2AC12 ATIC LIAS ANLN MRPL23 MRPL16 AK2 MOB4 SUMO2 EVI2A PGS1 MPI BCL2L12 CYC1 ZCRB1 UQCRQ WDR73 SGF29 PPCDC DHX33
NUMA1 WDR83 H2BC21 NOP9 LAGE3 UROD UVRAG TUBE1 FDPS ATP6V0E1 MSTO1 WDR7 HSFY1 CDIPT UQCRC2 DYNC1LI2 MRPL37 MCTS1 GTF2IRD2B ISYNA1 SRPRB PFAS ELOF1 RAB10 SVBP
ATP5F1C BNIP3 ETFRF1 ARNT PTBP1 VPS35 FERMT1 GET1 TRAPPC13 TNPO1 TEN1 LGALS9C CMTR2 DHPS PRADC1 KRTAP5-8 SPICE1 GAGE12H AASDHPPT IFNL2 WDR48 SETD5 ZNHIT1 FNBP4 NAA25
ERCC6L RAB1A CYCS NDUFA13 RMI2 CTDNEP1 NOP53 FXN VPS29 ZNF705D MIA2 CIRSR H2BC18 NSMCE4A CEP192 COQ2 KRTAP4-8 MRPS25 BMI1 HK2 MMS19 CEP350 NOP2 ATP5PD TSLIG3B
HGS NDUFA5 KLF5 ING3 RTRAF POT1 COX5A COQ4 SRSF6 STXBP3 PAPOLA NXT1 OLA1 NOC3L SNTA1 ERGIC2 MTERF3 SRF PIGH CFL1 CD46 GATB USP36 TTC19 NMNAT1
PARD3 FAM50A ARHGEF7 CCDC12 ACLY HEPN1 BARD1 SAFB MRPS35 EIF3H PDSS1 PGAM1 UBA5 C6orf89 MRPL50 DPAGT1 PSMG2 COX6C CHMP5 PTPA BRCA1 GMNN H4C14 PRKRIP1 AHCYL1
AIFM1 COG3 PRCC WDR46 MEIG1 HSPD1 IMMT TM2D2 MYH9 POLR1E PPP3CB PFN1 MRPS33 MRPL3 BTF3 HUS1 IDH3A VCX2 HSPE1-MOB4 CCDC77 TAF6L YWHAE STIL ANKRD11 VPS16
CFAP20 CTNNB1 NDUFAB1 MRPS28 RBM43 KCTD10 MRPS11 ATP5PO CCAR1 HSP90AA1 VMA21 MIS18BP1 BRAP NDUFB4 STN1 THG1L SPRR2G MTFMT PAF1 ASCC3 GMDS GLMN KDM8 MATR3 PSG6
POLR1D YWHAZ NCOR1 JTB VCF2 RAD9A MRPL18 CENPO SEPHS1 VMA22 SLC25A51 MPHOSPH6 NDUFC1 CAB39 INO80B EMC2 ALG13 M1AP DNAJA1 LGALS9 COA5 LCE5A KDSR DLST MRPL43
ZNF593 PIK3C3 VMA12 CDK6 INTS15 SKAP2 DCPS DYDC1 MRPS5 MRPS31 PCNP RBM28 TTC4 RFPL4AL1 URM1 HIGD2A TPRKB NAE1 UMPS COX7C GTF2H2 MRPS22 MSL1 NDUFAF1 ELP2
H2AB1 BRD8 TFB2M ENO1 PHGR1 KANSL1 ATMIN ASH2L ISCA2 SHOC2 RAB35 ISCA1 DHX35 SAMD4B HBS1L UQCRC1 XRCC2 SMARCC1 DNLZ WDR55 UXS1 PAXBP1 KRAS AMD1 DNAAF10
TEFM NACA NDUFB5 NSMCE1 TIMM22 SUPT4H1 RBM10 IQCB1 RTEL1 GART ZNF236 CNEP1R1 CRIPT YY1 CDAN1 IDI1 TAF2 CHD4 PSMG1 NHLRC2 RAET1L INTS10 SURF6 IFNA4 RAB6A
EFR3A SCGB1C1 TBC1D31 PPP1R35 YAP1 IFNL3 KRTAP5-7 UQCRB CDIN1 XPO5 CCNB1 XAGE3 MRPL20 RBSN CCP110 SNRPC RFC1 TTF2 RPL36AL DNAJB6 ELP6 PFDN1 WBP1 TAF8 CCNC
UFM1 TTF1 RCOR1 MT1H UFC1 CREBBP CTAG1B WNK1 ATP5MGL MRPL11 NDUFS7 GFPT1 MRPL41 VEZT CEP290 TIMM29 QRSL1 FAM133B DHODH ZNHIT3 CNOT2 EXOC5 ELP5 POU5F1 FAM91A1
DNAJC11 LLPH MTRF1 DNAJC9 DDX17 DROSHA FPGS ZNF285 SMARCA4 ARPC2 PCM1 HNRNPM NAA35 SEC63 CHORDC1 RPS6KA3 UGT1A8 DDX11 PPIE METTL17

Gene set: AGS
